# Macrophages, Islets

Organism: Mus musculus
Source: singleCellBase
Tissue: Islets

Markers, PMID 32304665 (2):
Cd68 Cd74

Papers: Human lymphoid organ cDC2 and macrophages play complementary roles in T follicular helper responses
